Set: axoneme
Species: Homo sapiens
Database: Harmonizome dataset COMPARTMENTS Curated Protein Localization Evidence Scores
Description: The bundle of microtubules and associated proteins that forms the core of cilia (also called flagella) in eukaryotic cells and is responsible for their movements. (Gene Ontology, GO_0005930)
Set type: cellular component
Association: protein-cellular component associations by integrating evidence from manual literature curation
Measurement: association by literature curation

Genes (96):
- DNAAF1 (dynein axonemal assembly factor 1)
- WDR35 (WD repeat domain 35)
- DNAH9 (dynein axonemal heavy chain 9)
- DNAH8 (dynein axonemal heavy chain 8)
- DNAH5 (dynein axonemal heavy chain 5)
- DNAH7 (dynein axonemal heavy chain 7)
- DNAH1 (dynein axonemal heavy chain 1)
- INPP5E (inositol polyphosphate-5-phosphatase E)
- CCDC39 (coiled-coil domain 39 molecular ruler complex subunit)
- CCSAP (centriole, cilia and spindle associated protein)
- DNAH17 (dynein axonemal heavy chain 17)
- DNAH2 (dynein axonemal heavy chain 2)
- DNAH11 (dynein axonemal heavy chain 11)
- ODAD2 (outer dynein arm docking complex subunit 2)
- NPHP1 (nephrocystin 1)
- DNAI2 (dynein axonemal intermediate chain 2)
- DNAI1 (dynein axonemal intermediate chain 1)
- IFT140 (intraflagellar transport 140)
- CEP162 (centrosomal protein 162)
- DNALI1 (dynein axonemal light intermediate chain 1)
- RPGR (retinitis pigmentosa GTPase regulator)
- IFT122 (intraflagellar transport 122)
- DNAH3 (dynein axonemal heavy chain 3)
- RPGRIP1L (RPGRIP1 like)
- TEKT1 (tektin 1)
- WDR19 (WD repeat domain 19)
- ARL6 (ARF like GTPase 6)
- TTC21B (tetratricopeptide repeat domain 21B)
- TEKT2 (tektin 2)
- IFT43 (intraflagellar transport 43)
- TPGS1 (tubulin polyglutamylase complex subunit 1)
- ATG7 (autophagy related 7)
- SPAG16 (sperm associated antigen 16)
- SPEF1 (sperm flagellar and cilia associated 1)
- RSPH4A (radial spoke head component 4A)
- ODAD1 (outer dynein arm docking complex subunit 1)
- SPAG6 (sperm associated antigen 6)
- GABARAP (GABA type A receptor-associated protein)
- SEPTIN7 (septin 7)
- ATG16L1 (autophagy related 16 like 1)
- AMBRA1 (autophagy and beclin 1 regulator 1)
- ATG14 (autophagy related 14)
- TTLL8 (tubulin tyrosine ligase like 8)
- RP1L1 (RP1 like 1)
- DRC1 (dynein regulatory complex subunit 1)
- PIK3R4 (phosphoinositide-3-kinase regulatory subunit 4)
- PIK3C3 (phosphatidylinositol 3-kinase catalytic subunit type 3)
- DYNC2I2 (dynein 2 intermediate chain 2)
- ARPC4 (actin related protein 2/3 complex subunit 4)
- MAP1LC3B (microtubule associated protein 1 light chain 3 beta)
- EFHC1 (EF-hand domain containing 1)
- ARFGEF2 (ARF guanine nucleotide exchange factor 2)
- ATG5 (autophagy related 5)
- WDPCP (WD repeat containing planar cell polarity effector)
- IFT88 (intraflagellar transport 88)
- IFT172 (intraflagellar transport 172)
- IFT70B (intraflagellar transport 70B)
- DNAAF19 (dynein axonemal assembly factor 19)
- IFT38 (intraflagellar transport 38)
- IFT70A (intraflagellar transport 70A)
- IFT20 (intraflagellar transport 20)
- IFT27 (intraflagellar transport 27)
- RSPH9 (radial spoke head component 9)
- IFT54 (intraflagellar transport 54)
- IFT74 (intraflagellar transport 74)
- IFT52 (intraflagellar transport 52)
- IFT80 (intraflagellar transport 80)
- IFT57 (intraflagellar transport 57)
- IFT46 (intraflagellar transport 46)
- IFT81 (intraflagellar transport 81)
- DYNC2LI1 (dynein cytoplasmic 2 light intermediate chain 1)
- BBS7 (Bardet-Biedl syndrome 7)
- ODF1 (outer dense fiber of sperm tails 1)
- ODF2 (outer dense fiber of sperm tails 2)
- KIF17 (kinesin family member 17)
- TULP3 (TUB like protein 3)
- KIFAP3 (kinesin associated protein 3)
- DYNLT4 (dynein light chain Tctex-type 4)
- ODF4 (outer dense fiber of sperm tails 4)
- KIF3B (kinesin family member 3B)
- KIF3A (kinesin family member 3A)
- MNS1 (meiosis specific nuclear structural 1)
- CIMAP1A (ciliary microtubule associated protein 1A)
- IFT22 (intraflagellar transport 22)
- GNAT3 (G protein subunit alpha transducin 3)
- DYNC2H1 (dynein cytoplasmic 2 heavy chain 1)
- IFT25 (intraflagellar transport 25)
- RPGRIP1 (RPGR interacting protein 1)
- TXNDC2 (thioredoxin domain containing 2)
- CTSH (cathepsin H)
- FLACC1 (flagellum associated containing coiled-coil domains 1)
- RP1 (RP1 axonemal microtubule associated)
- MAPT (microtubule associated protein tau)
- AK1 (adenylate kinase 1)
- DNAH6 (dynein axonemal heavy chain 6)
- IFT56 (intraflagellar transport 56)
